GO term: purine nucleotide metabolic process
Species: Candida albicans SC5314
Database: Gene Ontology annotations
Description: The chemical reactions and pathways involving a purine nucleotide, a compound consisting of nucleoside (a purine base linked to a deoxyribose or ribose sugar) esterified with a phosphate group at either the 3' or 5'-hydroxyl group of the sugar.
Identifier: GO:0006163
Synonyms: purine nucleotide metabolism
Parent terms: is a nucleotide metabolic process; is a purine-containing compound metabolic process
Child terms with annotated genes: purine nucleotide biosynthetic process (53); purine nucleotide catabolic process (20); NADP+ metabolic process (13); purine ribonucleotide metabolic process (58); NAD+ metabolic process (18); cyclic purine nucleotide metabolic process (2)
Aspect: biological process
Evidence codes: IEA electronic annotation

Genes annotated directly (1):
- GUK1 (guanylate kinase): acts upstream of or within, IEA

Further genes annotated to more specific terms (90):
ADE1 ADE12 ADE13 ADE17 ADE2 ADE4 ADE5,7 ADE6 ADE8 ADK1 AGC1 APT1 ATP1 ATP14 ATP16 ATP17 ATP18 ATP19 ATP2 ATP20 ATP3 ATP4 ATP5 ATP6 ATP7
ATP8 ATP9 BNA31 BNA4 CAALFM_C107840WA CAALFM_C108490WA CAALFM_C113270WA CAALFM_C201530CA CAALFM_C203210WA CAALFM_C203360WA CAALFM_C204340CA CAALFM_C209970CA CAALFM_C306110CA CAALFM_C401820CA CAALFM_C500260WA CAALFM_C500800CA CAALFM_C502220CA CAALFM_C602410WA CAALFM_C602560WA CAALFM_C603130WA CAALFM_C700060CA CAALFM_C700150WA CAALFM_CR00350WA CAALFM_CR05440WA CAALFM_CR05480WA
CDC19 CYR1 ENO1 FBA1 FMP28 GLK1 GLK4 GND1 GPM1 GPM2 GUA1 GUT2 HPT1 HXK1 HXK2 IDP1 IDP2 IMH3 NPT1 PDE1 PFK1 PFK2 PGI1 PGK1 PNP1
POS5 PRS1 PRS5 QCR10 RKI1 SOL3 STF2 TAL1 TDH3 TFP1 TKL1 TPI1 VMA2 YNK1 ZWF1
